brain disease (part 1 of 2)
Homo sapiens, Harmonizome dataset DISEASES Text-mining Gene-Disease Association Evidence Scores

Set type: disease
Association: gene-disease associations from automated text-mining of biomedical literature
Measurement: association by text-mining

Genes (3930):
PRNP, PLAT, TH, LRRK2, MAOB, MAPT, GDNF, SCN1A, ACE, COMT, NOTCH3, SNCA, BDNF, GRN, NOTCH4, APOE, ARSA, ALB, TARDBP, CRP, HEXA, CACNA1A, IGKV1-17, CASP3, C9orf72,
DDC, F2, DRD2, SOD2, GFAP, PRKN, AQP4, GOLPH3, MTHFR, GALC, GAD2, SLC18A2, VIM, F5, PINK1, BCHE, INS, MMP9, TNF, RBFOX3, ASPA, ATP1A2, GLB1, LGI1, ABCD1,
CALCA, HEXB, MMD, PARK7, MAOA, S100B, PLP1, IL6, REN, NGF, PLG, SNCAIP, SERPINC1, IL1B, VCP, GCH1, EPM2A, FUS, CAT, ACHE, ADAMTS2, SNCB, DCX, SCN8A, TAC1,
NOS3, NES, F3, PITX3, ATP13A2, NPS, MBP, NHLRC1, BAX, ASPSCR1, VWF, AKT1, MAP2, KCNQ2, POLG, PDYN, GRIN2B, ENO2, ITGA2B, POMC, CD4, SCN3A, CHMP2B, PORCN, HSPA4,
GBA1, FOS, SCN2A, ATXN3, ADORA2A, GPX1, DECR1, SELP, CALB1, CSTB, HTR1A, PROS1, GPX4, NPPA, AIF1, GRM5, HMOX1, ICAM1, GPX5, GYPE, SCN1B, DNAH8, CHRNA4, CHAT, L1CAM,
GABRG2, JUN, CAMP, SLC1A2, DRD3, PNMA2, SYP, NDUFB11, PTGS2, CBS, OMD, SERPINE1, PDE4D, HTR1F, OCLN, AVP, SMUG1, KCNQ3, PRRT2, DNTT, FTL, NRTN, HCRT, CLDN5, PVALB,
F7, FTH1, SLC25A17, MGAM, CYP2D6, ABCD2, PLA2G6, CCL2, AMPH, AFG2A, SLC6A4, PARP1, FGF2, KNG1, EFHC1, EDN1, SNCG, IGF1, ERCC6L, NOTCH1, APOB, GRIN2A, CYP2D7, TMEM106B, LINGO1,
DBH, PENK, ALOX5AP, MLX, UBC, SLC12A3, SGCE, CDKL5, CNR1, MMP2, MAPK8, ITGA2, LMX1A, NPY, GRM4, RPS27A, UBB, GAD1, TSPO, COG2, CD68, APTX, CPVL, NFE2L2, MSMB,
TSPAN10, VPS35, PPP1R12A, TF, RAMP1, HS1BP3, PSEN1, PPARG, ETHE1, VCAM1, PLA2G1B, ERG, GRM1, APP, PLEKHG4, GRIA1, CDK5, CP, SETX, NGB, TOR1A, PON1, F8, GIGYF2, TNNT2,
HTT, RTN4, TJP1, PPBP, TFPI, TWNK, FOSB, HTRA2, CREB1, ADCYAP1, APOA1, TTR, AMH, CDNF, HMGCR, CST3, NTS, GCDH, EDA, KCNK18, KCNJ13, NTF3, CD79A, MRS2, MAP4,
AIFM1, SLC1A3, PTEN, GM2A, PLA2G7, LPA, GLUL, SELE, STXBP1, TREX1, PRND, TLR4, UBE2K, ASIC1, TRH, NR4A2, CCM2, ARSH, EN1, VEGFA, MPO, INA, ADM, THAP1, THBD,
NOS2, ATXN7, GOT2, F2R, GAK, CRYAB, SLC6A3, PNKD, MECP2, LEP, TGFB1, SST, CHM, PER1, PF4, PSAP, GSR, ITGAM, BECN1, SLC2A1, MTOR, GAP43, HIF1A, KRIT1, TRPV1,
ESR1, CYP2C19, UNC93B1, DPYSL5, TAP1, CNTNAP2, HEXD, IL10, PIK3C2A, UBE2S, BCS1L, BEAN1, CLCN2, UBQLN2, TPH1, GPR37, VIP, GLA, PANX1, AGT, GOT1, LMNB1, FGF20, CASP9, ABCD3,
ATXN2, BCL2L1, SP6, SHH, APOH, FABP3, MTR, MMP3, YWHAQ, MAP3K12, LRRK1, CD40LG, SPTBN2, ATG4C, EDNRA, ATP1A3, G6PD, SACS, CXCL10, ALPL, FGF8, ALPP, GSTA4, HMGB1, PCDH19,
CA4, TP53, ALPG, MLC1, CALCRL, SIRT1, TIMP1, F10, NEFH, HTR3A, NINJ2, SLC17A7, MAP3K13, PSEN2, PPP1R1B, ANGPT1, COL4A1, CALM1, DNM1L, PCLAF, GSTA1, COPS2, NDUFA1, BCO1, CTSA,
GSTA3, DRD1, RTN4R, GDF5, GSTA2, CPB2, CALM3, CALM2, SQSTM1, TNNI3, TNFRSF1A, PDCD10, GABRA1, ASRGL1, ATP12A, ATP4A, ANXA5, EPHX2, GJC2, CXCL12, PRRC2A, ADCY2, GSK3B, LARS1, ELOVL6,
NPPB, CD34, CRH, IL1RN, ABCB1, HBA2, AQP1, KCNMA1, ETFA, TXNDC9, OR4F29, HTR1B, ACO2, SPR, CCDC62, SLC19A3, FBXO7, GABBR1, MARK3, HSPA8, CCR5, CARD17P, TLR3, TACR1, ERVW-1,
OTC, PACRG, OR10K2, MAPK14, PPIG, OGDH, HTR2C, SEPTIN5, PANK2, LMX1B, PER2, CAST, PRL, SLC11A2, DRD4, XRCC6, ABCC8, PTH, EPO, EIF2B5, NDUFS4, GAPDH, FMR1, HYDIN, KCNA1,
PDSS2, LMNA, ELP1, GP6, SURF1, FN1, IL31RA, MOG, GPANK1, ADORA1, SPP1, PRKCG, LRP5, TPPP, SYT11, SYN1, CASP8, CREM, SLITRK1, ATXN10, ELANE, CCR2, EIF4G1, MAG, FGB,
RICTOR, CALB2, NF1, IL1A, SERPINF2, GABRD, OLIG2, ATM, LATS2, LDLR, HSD17B4, ZFPM1, GCLC, CSN1S1, GRM2, ELOVL1, CS, SEMA6C, ADRB1, GRIA2, VKORC1, MANF, TKT, CCL3, FA2H,
EIF2B2, ECI1, ESR2, EFS, SIRT2, MGP, TLR2, ALDH3A2, CTSB, PTCH1, AFP, PTGS1, OTX2, TFRC, MAP1B, PPARA, GPHN, SIL1, GAMT, ITGB3, DNAJB1, DPYSL2, PNPO, GHRL, HTR1D,
SLC27A2, CNTF, AGTR1, PRKCH, FGF1, GJA1, CCL5, KEAP1, AVPR2, SCARB2, AGER, HPR, SLC17A6, HRH3, EPHA4, P2RX7, GCG, SORT1, AHSG, CX3CR1, PDE5A, RELN, SEMA3A, PEX1, HIP1R,
HP, CHRNB2, TTPA, SLC41A1, SLC7A11, TXN, CRLF1, SRC, SLC6A2, PAFAH1B1, OR10K1, PROCR, PPP4C, NMT1, OR10T2, SLC25A16, NPR1, NDUFS7, AMIGO2, RANBP2, SERPINB1, RAB29, HDAC9, TFAM, SCRG1,
DCTN1, ACTA2, NEFM, GUCY2C, HYI, IARS1, ACE2, EMG1, BCL2, MAPK3, NAGA, LOX, CXCL9, SYT12, RNASE2, RGMB, UCP2, IRX2-DT, PON2, RRBP1, GRIA3, MB, HBA1, POLR3A, ACOX1,
FLVCR2, PTP4A1, BMP2K, TREM2, PGRMC1, EPOR, NGFR, CXCL8, ETV3, NPTX2, ADAMTS13, NOX1, ACSL1, IKBKG, MMP1, CYP1A2, MAP3K11, SLC17A5, NR3C2, ADRB2, GRIK1, DEPDC5, FBL, MFN2, MFN1,
ACSBG1, KDR, CYGB, CRYZ, DES, SERF1A, SERF1B, BBS2, KCNJ8, MPIG6B, CTSD, F12, SRPX2, SUOX, ASS1, NOX4, CX3CL1, CCK, CA2, HSP90AA1, COLQ, MRPS7, NQO1, MEF2D, AAAS,
STAT1, DDIT3, CA1, EIF2AK3, LINGO2, NOS1, GNAL, HABP2, CYP2C9, FLNA, NNMT, RPSA, SCO2, NDUFS3, SLC25A22, IFT122, FBLL1, TES, PTGDS, RNF19A, PHF1, CNOT2, NRCAM, BAG5, DARS2,
FGA, BDKRB2, HECTD2, GGT1, PSPN, HDAC6, KCNJ10, CD36, SDF4, DRD5, ERAS, CXCL1, VLDLR, PANK1, CD59, GTSE1, MMP12, WIPF2, OR6B2, RETN, PNMA1, TAT, NTF4, DLL1, ITM2B,
SYNE1, COX5A, CD40, UBR5, NCAN, OR10R2, TRPM4, LDB3, ABCD4, HCN1, KCNN3, SERPIND1, STAT3, HLA-B, WNT1, TYR, HLA-C, GRIA4, CYP4F2, HSF1, FYN, DGKQ, MIXL1, NADK, ADNP,
FASLG, HAND1, BMP7, NFKBIA, ALDH1A1, CHRFAM7A, KCNT1, ALOX5, LGI2, MRI1, FGD1, RD3, SAMHD1, CCNA2, TGM2, PTGES, AP4M1, SV2A, SPTAN1, GAL, GNRH1, LGI4, TRIM37, SLC25A27, USP24,
TBP, DAD1, P2RX3, IFNA1, MARCHF7, DUOX1, ACO1, CTSC, DLG4, CTSS, SCAI, FUT2, CAV1, NONO, MCCC1, SLC18A3, PC, ITPR1, ACTG1, COQ8A, B2M, GSTM1, HSPA5, CNP, CLNK,
AOC3, IAPP, F9, RAF1, IL2, HSPA9, IMMP2L, PLAU, GABRA3, GNB3, CD63, SOX1, PROC, SUMF1, ATF4, NR3C1, FXN, HOMER1, MYD88, LAMP1, LBR, ALDH7A1, MALL, TUBA1A, HSPD1,
LTA, QDPR, PLK2, MYO5A, HEPACAM, STK39, FICD, APOA5, RAC1, RIT2, PKM, GAN, TAF1, HSPA1A, LY96, H1-2, KLK6, DNM2, CYP3A4, DPT, CYP11B2, GABRB3, RHBDL1, GABRQ, KCNJ11,
DUOX2, UCHL3, BCL2L11, PTDSS1, CYBA, PTPA, FAAH, PTPRZ1, ZNF746, TJP2, ACTB, GAA, POU2F3, DDIT4, TTBK2, TNFRSF11B, SLC6A1, EIF2B1, VEGFB, BACE1, INSR, DNAJC13, CASK, DNAJC5, KMT2A,
NALF2, RAC3, ZNF175, GRK2, ARSB, ELAVL3, SLC32A1, MARS1, ADAM22, FOXA2, NPC1, NAPA, CYP2E1, TSKU, GET4, NCR3, PGF, AHR, UGT1A1, ATG5, SERPINI1, FOXP2, SLC8A1, CLN5, PRB3,
PTN, HTR2A, PIDD1, ENO1, CARTPT, GSTO1, CACNG3, BNIP3, UCN, HNRNPA1, F13A1, ARSD, GRM7, CACNA1H, HCN2, FKBP1A, GNPAT, MMP8, CPT2, NSD2, NRG1, ADCK2, COG4, SCN2B, PROM1,
PNMT, GSTM2, PAX6, OPRM1, ABAT, ANGPT2, PTPRD, NDUFV2, IFNB1, PER3, MME, PFKL, LIG3, CDH5, TAAR1, PEX2, SIRPA, CABIN1, NAT2, EN2, CHRNA7, PRICKLE1, COXFA4, GALNS, DPP4,
PNP, GHRH, INTS11, NCAM1, DAND5, SLC1A6, THY1, PRSS21, PNOC, ANO10, PCDH10, MYO6, ANG, WDFY2, SP8, TIMP2, ANO3, APAF1, CACNA2D2, NEDD4, TBXA2R, PDHA1, MAP3K5, SELENBP1, SLC1A1,
FBXO17, NR0B1, ADA, PPP2R2B, TRPM7, CARD16, IRF3, CNTN1, PEX6, ADD1, CXCR4, ANK1, IREB2, LCN2, BTBD9, NTSR1, CHGA, SLC8A2, SMPD1, ELP4, YWHAH, CETP, RNF31, IGHV3-30, TAF15,
GRK6, TNFRSF1B, GJB6, A1CF, CNTN2, FXYD1, IDH2, GSN, COQ2, FEV, ATCAY, NAA50, DLD, RAB5B, ECE1, M6PR, SIAH1, LYZ, SKAP2, RRM2, CAMK2A, CAMK2G, ACP4, WASH7P, GRM8,
FOXC1, TYROBP, EFNB3, IDS, AIMP2, FKTN, CAPN1, HFE, KCNK17, WASHC1, NSF, KIF11, TNFRSF12A, FBXO41, SHBG, PRDX6, GLS2, JRK, WASH6P, PEX13, NPC2, ARRB2, CSF2, KCNK9, FUT3,
SCN4A, ADD2, PDGFB, IMPACT, SERPINH1, GRIN1, MTIF3, PRDX5, SELL, CD163, IRF6, PTH1R, PTGIR, AP4E1, STMN2, EIF2S1, PTGIS, CST7, REST, SNAP23, POLI, IGFBP3, AFG3L2, GBE1, KLK1,
TBXAS1, NOL3, IDO1, SCARB1, SHD, PTK2B, GPX3, RFX4, NEDD4L, IFT74, CACNA1B, PAF1, OPA1, HAND2, RER1, ESAM, NOG, HAS1, CSF1R, JAG1, LCK, ACKR1, PCNA, GUSB, LPL,
RGS9, NAMPT, PTPN12, VSNL1, SPSB1, MGRN1, TAMALIN, GYPC, PHYH, GRIN2C, HRAS, TBC1D24, EDNRB, SELENOS, HVCN1, OPTN, UCHL1, HSPBP1, L2HGDH, TBC1D22A, PPT1, MCOLN1, MAP9, RNASEH2A, FLT1,
NOVA2, MIB2, LARGE1, MTRR, CD1C, RBPJ, FOXP3, CPNE8, PRDX1, GPR17, EPM2AIP1, KIF6, FGF14, ARSL, ABCA1, ACMSD, DIABLO, NEUROG2, YWHAB, PYGL, P2RY1, MAPK9, TRA2B, RNASEH2B, GZMM,
C5AR1, GLDC, GLUD2, SIRT3, MTMR7, TGFB2, IDE, SIRT5, PPAN, PTPN11, ZFHX3, KCNC3, NDUFV1, DDAH1, COX10, LRG1, GRK5, ARX, YWHAE, TCERG1, HLA-DOB, APOD, SPAG1, FTCD, ATG7,
MIF, POLR3B, FGG, FOXG1, WDR20, CHIT1, SYN3, CYREN, HSPA13, GSTP1, SLC40A1, CTBS, PEX10, PYGB, BGLAP, RELA, CLU, GLS, MOBP, ASCL1, CRHR1, SLC10A4, DNAJC22, RUNDC3A, RGS10,
DCLK3, SPAG6, NFIX, PDHX, CIZ1, TRAK1, AMBP, LINGO4, MSRA, CLIP1, PICK1, SELPLG, NHS, PTGER4, RAB3A, SNRPD1, SULT2A1, SNAP25, GABRA4, CAPN2, ARHGEF10, UGT1A6, SPTA1, IDUA, GABARAP,
DPP6, PPIF, NDUFS1, MEF2C, NTN1, ENDOG, NFU1, TSC2, ACP3, POLD1, SEBOX, ADGRV1, CHGB, SPG11, PKLR, CACNB4, CDKN2A, ITGA4, HNMT, HNRNPDL, ZNF345, CDC42, RDH11, FGFR2, TDO2,
ADGRG1, UGT1A8, KLHL17, CRCP, HLA-DMA, NLE1, AGAP3, PLCH2, PCSK9, APOA2, MDK, ALDH5A1, CAV2, AP4S1, ANXA2, GNAO1, ACVRL1, MON1A, ADRA2C, COL18A1, ABCC1, NDUFS2, KCNA6, F11R, PIGQ,
SOX2, OGG1, DNAJC6, ARFGEF2, KLF4, SGK1, MSX1, PMM2, TNPO1, MCHR1, SNPH, SERPINE2, AMT, OFCC1, WDR81, C3, ARRB1, KCNK6, MYH6, EDN3, LRPPRC, MAVS, BEND5, SIRT7, TRPM8,
FOLH1, ZBTB48, ADRA2A, XBP1, ADAM10, KCNV1, ADD3, EED, KCNQ4, GFM1, PLCB1, HNRNPC, SLC25A20, ATXN1, RGS4, PLA2G4A, TOMM40, FBXL20, HPGDS, PYGM, MMP14, MVD, PRF1, AR, CADM1,
PARL, UGT1A9, FABP2, PLK3, ARTN, SYN2, CKAP5, SH2D3C, SCN9A, JAK2, ME2, LGALS3, COL14A1, P4HB, TK2, CD44, EMX1, SYVN1, UGT1A10, RPS6KB1, ABCB6, PON3, IL18, ITGAL, DBI,
GP1BA, PTS, PFKM, CACNA1E, AP4B1, OLR1, TNS1, UGT1A4, NCBP1, AQP9, MAP6, HSD17B10, SEPTIN4, GJD2, ATP11A, PIGA, VASP, PROZ, COL3A1, TNFRSF4, BBC3, RGPD3, IVD, RPGRIP1L, IGLV2-14,
APOC3, TOMM20, SLC1A5, MYRF, GOSR2, SLC25A15, NAGLU, TPH2, MT3, CCDC85C, STXBP5, SYNJ1, LST1, MTHFD1, STX6, SLC25A3, MAD2L2, CLN8, WAPL, SOD3, ENTPD5, TP63, KMO, NTNG1, ADAM23,
ERN1, CYP1A1, PRNT, ST14, IL4, CD200, MYEF2, CSF3, ARL2BP, RCOR1, HES5, PDRG1, DAPK1, SORL1, SIRT4, AKAP5, AOC2, ERC1, RING1, ARL6IP5, RET, ADGRA2, ADAM17, STRADA, LGALS2,
SLC16A2, GSTT4, GSTT1, FOXJ2, DARS1, SEC24D, STX1A, MARK2, LTF, MAP1A, ATF3, EGR1, ETFDH, CFD, POLB, SIRT6, TRPA1, GRID2, UGT1A5, THBS1, FKBP4, H1-4, SRI, TRPC1, VGF,
PDXK, F11, KCNQ5, ZBTB38, SULT1A4, CAPN15, ALDH2, UBA52, KCNAB2, TYMP, KIF1B, CCL13, CTNNBIP1, PRCP, IGLON5, LAMP2, CPSF4, PEX12, RARS2, ADAM11, GZMB, IGLV2-8, GLP1R, PDHB, MCM8,
TAAR5, GPR25, ATP8A2, ABCG5, PIK3CG, SSBP1, UBIAD1, NTNG2, HYOU1, MAP2K4, RIPK1, IDH1, ADK, ARHGAP26, VPS13D, ALOX12, HADHA, HOMER3, HLA-DRB1, MX1, ATN1, CACNA1C, NFIC, GLRX2, PEX3,
VPS26A, REL, NEFL, NPEPPS, MBTPS1, HPSE2, PHGDH, BDKRB1, XIAP, ODC1, ASL, MMUT, SPG7, GABRA6, UGT1A7, HBB, SHMT1, LAP3, PTER, NOC2L, SPAG9, PRDM16, SOX10, CA6, AKR1B1,
SERPINA6, ADRA1D, CD3D, ADARB2, KCNK2, TIE1, CBLN1, AHSP, DST, EMX2, BRAP, NDUFB8, IGF2R, MT2A, HADH, BMP2, PGK1, KCNJ6, ZNF436, TNFRSF14, AKR1D1, ROCK2, RNASEH2C, IGLV3-9, SRSF9,
CSN3, VAMP2, ARG1, ETFB, PPP1R9B, OR2D2, CYP27A1, BRD2, CYP2J2, PITX1, MEA1, ABCG2, ENG, CPLX2, CFAP90, NEU1, STK25, GRIN3A, ROBO3, PLA2G2A, CCR1, COX4I1, IL1R1, DAXX, SATB2,
SET, DSE, UBE3A, EFNA5, ACAP3, KARS1, AQP3, FGFR3, BMP4, MYH10, H3-3B, H3-3A, LAX1, SMOX, SEMA5A, PREP, NRGN, POMT2, NECTIN1, ST3GAL5, TAF1L, ICAM5, ACP2, ATP7A, VPS41,
PNKP, S1PR1, YWHAG, GPER1, RAMP2, PHLDB2, NANOG, HTR2B, SMPD2, PAQR8, DGKG, RAMP3, VDAC1, SYT1, AQP5, CR1, VEZF1, CORT, USP40, OMG, NECAP1, MTDH, GFRA1, HRH2, DGUOK,
RHOT1, PTPN3, PAOX, IGLV3-10, LTA4H, CLN3, YIPF1, CYTL1, BCAN, DAG1, COA8, OLFML3, LDB1, EZR, SEPHS1, HSH2D, H3-7, ACKR5, GABRA5, HPRT1, EXOC2, MAFF, NDFIP1, VIPR1, LGALS4,
SAA1, CYP2B6, BST1, CDSN, PEX26, MMP10, MYLK, KLKB1, FBXO2, GC, STIM1, NR1H4, GREM2, RHCE, RNF41, KYNU, POMT1, ADO, CASP6, PEX5, HSPA1L, PPP1R3C, GLUD1, RNF213, ACTA1,
APOC1, SCG2, SLC35A2, CDK11A, SLC1A4, COQ9, KCNA2, ASIC2, TBR1, SLC38A1, TRPV4, TRAPPC9, HK1, CTRL, SETD1A, CD86, PTMS, SRR, TRIM65, TLR9, PSMB4, BAG1, PEG3, ZC3H14, SCGN,
ADSL, TST, FBXL15, MFSD8, VDR, NOP56, RAB1A, KHDRBS3, SERPINB6, NEUROD1, CHD6, POU3F4, CD19, ARPP19, LRRC37A3, SH2D3A, LRRC37A, DNER, MMP13, NAGS, ALOX15, SLC22A8, SLC1A7, CLDN11, PEX14,
CCL4, SUMO3, TOP3A, STK24, KIAA0586, CXCL2, RMND1, RNASE1, CNTN6, SLC5A8, SLC6A19, UTS2, PAX2, KCNC1, PRTN3, UBE2D2, HMOX2, KCTD18, MAGEE2, OIT3, ZNF555, CCDC125, SYT2, SREBF2, CLEC3B,
UGT1A3, CD200R1, WRNIP1, GSTO2, S100A9, SLC25A5, MIEF1, PDE10A, MYO1C, HPX, LTC4S, DNAJC3, APLNR, UBQLN1, ANXA1, GARS1, SP9, SGSH, MEF2A, NF2, MANBA, OR13J1, AXL, EGFR, ABO,
NPPC, NALCN, SMTNL1, NEDD8, PITX2, SPHK1, UNC13A, ACRV1, ARHGDIA, PLN, ROCK1, PRDX2, MMRN1, EFNB2, COASY, HSF4, UBE2H, PABPC1, SETD2, HLA-DRB4, PIR, PSMC6, P2RY12, TRMT44, PDGFRB,
RERE, TPM1, A2M, IGF1R, DNM1, MPEG1, ADAM28, DPYSL3, SUMO2, IRF1, PHF14, MC2R, SERPINA5, BMP8B, HGFAC, TP53INP1, VANGL2, C19orf12, SLC6A7, GBA2, GRIN2D, TSPAN2, HMBS, FXYD5, RFXANK,
INTS9, CPLX1, PDE7A, TFIP11, IVL, PPARGC1A, DYRK1A, APPL1, PSMC1, DPCD, TIMM8A, FTMT, KPNB1, KCNK4, TLR7, PLEKHN1, HYCC1, KYAT1, OLIG1, LGI3, PSMC4, LRPAP1, MAPK1, TYK2, NXN,
VCL, GNE, RRM1, CCDC27, RAI1, ALOX15B, NGDN, NPAS2, UGT2B7, MAPK10, EIF2B3, AMFR, F13B, FBXO44, CYCS, HIGD1A, LY6G6D, HBD, LY6G6F, FGFR1, MOCS2, CELF6, CNGA4, FPR2, RHOA,
PLIN1, PLEK, RYR3, CYP4A11, IRAK4, GH1, ERBB4, B4GALNT2, NLRP12, TTN, SLC25A13, UGCG, CCL7, VAT1, SYK, HSPB1, KCNG4, RABEPK, CLN6, AFF2, LLGL2, CASP2, CEP120, SCO1, ACSBG2,
ABTB2, LYRM7, ALG13, DAP, CISD1, ABCG8, TNC, NRP1, EEF1A1, MRC1, SIGMAR1, TGM6, STX2, SRD5A3, RBFOX1, NT5E, AMY2A, ADRA1B, NRXN1, MNX1, RAG1, SDHA, TPO, CD69, SYNC,
PCNT, HLA-DRB5, HDC, NPLOC4, NFIA, SLC5A7, SLC9A1, STRN, METRN, CDH2, MAP3K9, GSS, MRPL49, BHMT2, ADH1B, XRCC1, NRF1, MEOX2, ATF6, ZFYVE26, SLC16A10, TTC19, AKT3, LEPR, MOCS1,
C1QTNF5, PRDX3, KCNA5, VPS13A, RASA2, CTF1, FCF1, MAP3K10, JPT1, ELN, RNF11, GLI1, SLC4A4, DNAJC14, PARP9, CHRM1, HNRNPA2B1, RHD, ACOT7, GAL3ST1, CD276, LRRC37A2, TBC1D15, CLRN3, DENND4A,
TMCC3, TMEM150A, DCAKD, UBR7, SFXN5, ATP13A5, ARFGAP1, PRR14, PNPLA2, ORAI1, CDR2, PLCXD3, SULT1A1, SCLT1, ATE1, LSS, CES1, KL, ARL6IP6, PADI2, TGFB3, TTC7B, PTPRC, RPTOR, FBXW2,
BNIP3L, PLA2G10, CMA1, TRPC3, RAET1E, GDF15, CCL4L2, IRS1, TCHH, YY1, MRC2, SAP30BP, PSMA7, SPPL2C, PDE1B, TPRG1L, PDCL, IL2RA, SARS1, APOLD1, JPH3, MAPDA, TIMP4, GABRG3, BIN1,
CACNB1, AGTR2, RPS19, PAH, KCNJ3, ST13, HLA-A, SOD1, PPP1R15A, HSPA12B, CD80, NPTXR, C1QB, CDK2, TRAF6, MDH1, PTPRB, SLC17A3, CCL4L1, CHRNA2, HLA-DQB1, HHAT, RAB3GAP1, TCN2, STX1B
